SOX13 (SRY-box transcription factor 13)
Homo sapiens, ChEA3 tissue library, hematopoietic

Content: genes co-expressed with the factor in samples of this tissue

Co-expressed genes (300):
SLC14A2, SSTR2, PKD1L2, ZBTB8A, TSPAN10, DACT3, MDS2, RIMS2, HCAR1, CA5A, ZNF554, ZNF713, ZBTB8B, MYO15A, WTIP, RP11-286N22.8, MGAT4C, IGHVII-30-43, CATSPERG, FLRT2, GEMIN6, AC156455.2, DAPK2, SAG, DRAXIN,
FBXO48, HAMP, ADGRF1, AP4S1, ZNF716, SCRG1, ZNF382, CYP4F8, ADAMTS4, GGT6, AACS, TNFRSF9, PDE6A, MOBP, TFAP4, CSPG4P12, CHST6, CACNA1A, FAM3A, KB-1980E6.2, CCDC198, ADAMTSL3, SPIRE2, USHBP1, BMPR1A,
TLCD2, PDE4C, STAP2, CYP3A5, FBLIM1, TFPI, TSLIG3C, FBXO27, RP11-111M22.2, KCNG4, CDKL5, PLPP2, TACC2, DOCK8-AS1, OPRD1, HYAL4, FITM2, WDPCP, LIPG, GDA, LRRC10, MOGAT3, SLC24A2, SCN3B, ZFR2,
STRA6, FAM228B, SYTL2, CDC20B, CFAP221, GREB1, GRIK2, ZNF383, TCF23, SLC1A6, ATP6V0D2, KCNH6, DNAH7, COLEC12, ZNF774, MCF2L2, KCNA7, GHR, GPR157, RBM22P2, P2RX5-TAX1BP3, CCDC90B, TTPA, ZNF793, CTRC,
FARP1, ARPIN, PEX26, SLC19A4P, CHST12, SLC29A4, HES2, PLA2G4C, ZNF519, ZNF843, BCAS4, ACOT11, FGF13, NR1I3, ADGRG2, SLC35E3, GALNTL5, WNT9B, ETFBKMT, RPAP2, ZNF114, IYD, ZNF471, GLB1L3, RP11-536C10.3,
RP11-382D8.5, CLN5, ATCAY, SH2D3A, SPATA6L, GTF2IRD2, TMPRSS4, SHISA9, SLC60A2, CYP46A1, STK3, AC073065.3, ARL10, FRK, TRIM73, PCDHB1, ITIH5, DMWD, HUNK, PCDHA4, P3H4, KCNJ6, SYNPO2L, AVIL, MIPOL1,
BNIP3P28, RPP14, C5AR2, NPFFR1, EFCAB12, OPHN1, NUBPL, SAMD5, KIR3DX1, EFCAB3, DIPK2B, RP11-455G16.1, PDCD6IPP2, ERBB2, CNDP1, DENND2A, NALCN, RFTN2, UNC13C, AMN1, CYP2B7P, CAMK2B, PTGR2, TMEM145, DSG3,
DNAL1, RNF207, SLC52A1, TRIM16L, CYP27C1, DENND2C, BICRA, SLC51A, GABRG3, MANSC1, C4orf36, OPA3, LTO1, SCD5, PDP2, ADAM29, INTU, NOPCHAP1, PROSER3, TYRO3, ZNHIT3, MORN3, SLITRK2, MYORG, TMEM130,
ZNF200, DET1, EFCAB5, C8orf34, MAS1, RPLP0P2, CCDC30, CHAF1B, ZNF483, GALR1, CYP4F11, KIAA1328, LRRC57, FGFR2, CPT1C, RPS6KA5, C2orf92, CATSPERB, MYH7B, CFAP69, TMEM192, LIMK1, ACSM2B, C3orf70, GFOD2,
MPV17L, DISP2, ZNF556, SLC25A16, FRRS1L, C2orf81, PRR27, TMEM266, CFAP299, FAM221A, HINFP, RDH16, NANOG, CYP2B6, WDR97, GJC1, HIF3A, KCNK3, SLC1A2, PSPN, MRPS17P1, PGBD5, GSDMA, TEX13C, PRKN,
ANKS1B, CCDC27, RILPL1, SHISAL2A, GNRHR2, MAPT, KCNJ5, ADCY2, ZSWIM1, CHST5, CACNG8, ARHGAP28, CALHM5, ANKS4B, FAM9C, RP11-849H4.2, MOCS3, HYPK, KLC3, SLC2A11, CCNB3P1, SCNN1A, IQCC, PRELP, MARVELD3,
AAK1, RERG, OR7D2, CYP1A2, PTGIR, TERB1, CYP3A43, APELA, MARCHF9, NECTIN4-AS1, BCAM, TTC7B, UQCRHL, IFT22, MAST1, SPACA6, SLC16A10, WDR31, FFAR4, POPDC1, TRABD2A, LINC03042, SLC7A14, CHDH, SULT2A1
